Organism: Danio rerio
Source: FishEnrichr library KEGG 2019
Set type: genes taking part in a curated pathway

Genes (29):
- b3glcta (beta 3-glucosyltransferase a)
- b3glctb (beta 3-glucosyltransferase b)
- b4galt1 (beta-1,4-galactosyltransferase 1)
- b4galt1l (DP-Gal:betaGlcNAc beta 1,4- galactosyltransferase, polypeptide 1, like)
- b4galt2 (beta-1,4-galactosyltransferase 2)
- b4galt3 (beta-1,4-galactosyltransferase 3)
- colgalt1
- colgalt1b (collagen beta(1-O)galactosyltransferase 1b)
- colgalt2a (collagen beta(1-O)galactosyltransferase 2a)
- colgalt2b (collagen beta(1-O)galactosyltransferase 2b)
- eogt (EGF domain specific O-linked N-acetylglucosamine transferase)
- gxylt1a (glucoside xylosyltransferase 1a)
- gxylt1b (glucoside xylosyltransferase 1b)
- gxylt2 (glucoside xylosyltransferase 2)
- lfng (LFNG O-fucosylpeptide 3-beta-N-acetylglucosaminyltransferase)
- mfng (MFNG O-fucosylpeptide 3-beta-N-acetylglucosaminyltransferase)
- ogt.1 (O-linked N-acetylglucosamine (GlcNAc) transferase, tandem duplicate 1)
- ogt.2 (O-linked N-acetylglucosamine (GlcNAc) transferase, tandem duplicate 2)
- plod3 (procollagen-lysine, 2-oxoglutarate 5-dioxygenase 3)
- pofut1 (protein O-fucosyltransferase 1)
- pofut2 (protein O-fucosyltransferase 2)
- poglut1 (protein O-glucosyltransferase 1)
- pomt1 (protein-O-mannosyltransferase 1)
- pomt2 (protein-O-mannosyltransferase 2)
- rfng (RFNG O-fucosylpeptide 3-beta-N-acetylglucosaminyltransferase)
- si:dkey-199f5.8 (si:dkey-199f5.8)
- st3gal3b (ST3 beta-galactoside alpha-2,3-sialyltransferase 3b)
- st6gal1 (ST6 beta-galactosamide alpha-2,6-sialyltranferase 1)
- st6gal2a (ST6 beta-galactosamide alpha-2,6-sialyltranferase 2a)

Set: Other types of O-glycan biosynthesis
